Organism: Rattus norvegicus
Source: miEAA, GO Annotations indirect mature

microRNAs (1):
rno-miR-7a-5p

microRNA set: membrane depolarization during cardiac muscle cell action potential (GO:0086012)
